Organism: Mus musculus (genes given as human orthologs)
Source: Harmonizome dataset MPO Gene-Phenotype Associations
Set type: phenotype
Association: gene-phenotype associations from phenotyping studies of knockout mice
Measurement: association by various assays depending on phenotype

Genes (12):
- GFRA2 (GDNF family receptor alpha 2)
- TCF7L2 (transcription factor 7 like 2)
- CBFA2T2 (CBFA2/RUNX1 partner transcriptional co-repressor 2)
- NKX6-3 (NK6 homeobox 3)
- MYC (MYC proto-oncogene, bHLH transcription factor)
- CCKBR (cholecystokinin B receptor)
- INSM1 (INSM transcriptional repressor 1)
- ATP4A (ATPase H+/K+ transporting subunit alpha)
- SAV1 (salvador family WW domain containing protein 1)
- PDX1 (pancreatic and duodenal homeobox 1)
- AGR2 (anterior gradient 2, protein disulphide isomerase family member)
- NEUROD1 (neuronal differentiation 1)

Gene list: abnormal enteroendocrine cell morphology
any structural anomaly of the various hormone- or neurotransmitter-secreting epithelial cells present throughout the mucosa of the digestive tract (Mammalian Phenotype Ontology, MP_0004141)
Link: http://www.informatics.jax.org/searches/Phat.cgi?id=MP:0004141
